# regulation of TOR signaling (GO:0032006)

Organism: Mus musculus
Source: miEAA, GO Annotations indirect mature

microRNAs (39):
- mmu-miR-122-5p
- mmu-miR-124-3p
- mmu-miR-129-5p
- mmu-miR-149-5p
- mmu-miR-155-5p
- mmu-miR-17-5p
- mmu-miR-19a-3p
- mmu-miR-19b-3p
- mmu-miR-1a-3p
- mmu-miR-223-3p
- mmu-miR-24-3p
- mmu-miR-26a-5p
- mmu-miR-26b-5p
- mmu-miR-296-5p
- mmu-miR-298-5p
- mmu-miR-30e-5p
- mmu-miR-3102-5p
- mmu-miR-323-5p
- mmu-miR-340-5p
- mmu-miR-344d-3p
- mmu-miR-344e-3p
- mmu-miR-34a-5p
- mmu-miR-34b-5p
- mmu-miR-34c-5p
- mmu-miR-3964
- mmu-miR-410-3p
- mmu-miR-449a-5p
- mmu-miR-449b
- mmu-miR-449c-5p
- mmu-miR-466d-5p
- mmu-miR-466i-5p
- mmu-miR-466k
- mmu-miR-466l-5p
- mmu-miR-5101
- mmu-miR-539-5p
- mmu-miR-590-3p
- mmu-miR-706
- mmu-miR-709
- mmu-miR-7b-5p
